microRNA set: epoxygenase P450 pathway (GO:0019373)
Species: Homo sapiens
Database: miEAA, GO Annotations indirect mature

microRNAs (188):
hsa-miR-187-5p hsa-miR-3127-5p hsa-miR-4677-3p hsa-miR-498-5p hsa-miR-8073 hsa-miR-6506-5p hsa-miR-892c-3p hsa-miR-4772-3p hsa-miR-6769b-5p hsa-miR-6867-3p hsa-miR-147a hsa-miR-7703 hsa-miR-200a-3p hsa-miR-363-3p hsa-miR-3191-5p hsa-miR-4747-5p hsa-miR-374c-5p hsa-miR-5195-3p hsa-miR-32-5p hsa-miR-3128 hsa-miR-143-3p hsa-miR-5587-3p hsa-miR-4692 hsa-miR-4793-3p hsa-miR-6866-3p
hsa-miR-3192-5p hsa-miR-620 hsa-miR-5088-3p hsa-miR-4252 hsa-miR-200c-3p hsa-miR-6768-3p hsa-miR-7515 hsa-miR-587 hsa-miR-4314 hsa-miR-6749-5p hsa-miR-6830-3p hsa-miR-130b-3p hsa-miR-619-5p hsa-miR-6833-3p hsa-miR-7847-3p hsa-miR-548an hsa-miR-6766-5p hsa-miR-141-3p hsa-miR-3665 hsa-miR-1224-3p hsa-miR-5186 hsa-miR-29a-3p hsa-miR-608 hsa-miR-204-3p hsa-miR-511-5p
hsa-miR-1231 hsa-miR-3664-5p hsa-miR-4514 hsa-miR-508-5p hsa-miR-6885-3p hsa-miR-6849-3p hsa-miR-4685-3p hsa-miR-6757-5p hsa-miR-3692-3p hsa-miR-5196-5p hsa-miR-4651 hsa-miR-20a-3p hsa-miR-3120-5p hsa-miR-6888-3p hsa-miR-6509-3p hsa-miR-541-3p hsa-miR-6748-5p hsa-miR-6516-5p hsa-miR-6745 hsa-miR-10b-3p hsa-miR-124-3p hsa-miR-4287 hsa-miR-6756-5p hsa-miR-148b-5p hsa-miR-8084
hsa-miR-3679-3p hsa-miR-655-3p hsa-miR-6760-3p hsa-miR-1247-5p hsa-miR-9500 hsa-miR-4537 hsa-miR-488-3p hsa-miR-766-3p hsa-miR-654-5p hsa-miR-377-5p hsa-miR-6809-3p hsa-miR-3154 hsa-miR-1302 hsa-miR-6720-5p hsa-miR-4441 hsa-miR-3185 hsa-miR-7110-5p hsa-miR-4690-5p hsa-miR-6769a-5p hsa-miR-6800-3p hsa-miR-632 hsa-miR-4667-3p hsa-miR-6134 hsa-miR-25-3p hsa-miR-4294
hsa-miR-429 hsa-miR-92a-3p hsa-let-7e-5p hsa-miR-6763-3p hsa-miR-452-5p hsa-miR-211-3p hsa-miR-6880-5p hsa-miR-148a-5p hsa-miR-340-5p hsa-miR-4676-3p hsa-miR-107 hsa-miR-6780b-3p hsa-miR-874-3p hsa-miR-6499-3p hsa-miR-767-5p hsa-miR-200c-5p hsa-miR-188-5p hsa-miR-4679 hsa-miR-6752-5p hsa-miR-4298 hsa-miR-132-3p hsa-miR-196a-3p hsa-miR-3157-3p hsa-miR-3976 hsa-miR-4270
hsa-miR-1292-3p hsa-miR-208a-5p hsa-miR-6851-5p hsa-miR-665 hsa-miR-940 hsa-miR-3689d hsa-let-7b-5p hsa-miR-1470 hsa-miR-6808-5p hsa-miR-627-3p hsa-miR-367-3p hsa-miR-5007-5p hsa-miR-103a-3p hsa-miR-4781-3p hsa-miR-155-5p hsa-miR-200b-3p hsa-miR-27b-3p hsa-miR-488-5p hsa-miR-3148 hsa-miR-1293 hsa-miR-3912-5p hsa-miR-141-5p hsa-miR-208b-5p hsa-miR-1270 hsa-miR-363-5p
hsa-miR-221-3p hsa-miR-6874-3p hsa-miR-145-5p hsa-miR-6086 hsa-miR-506-5p hsa-miR-4736 hsa-miR-5193 hsa-miR-455-3p hsa-miR-4288 hsa-miR-296-3p hsa-miR-6893-5p hsa-miR-6886-3p hsa-miR-221-5p hsa-miR-548e-5p hsa-miR-92b-3p hsa-miR-181a-2-3p hsa-miR-6842-5p hsa-miR-4768-5p hsa-miR-6754-5p hsa-miR-26b-5p hsa-miR-3180-5p hsa-miR-6512-3p hsa-miR-4680-5p hsa-miR-7113-3p hsa-miR-4683
hsa-miR-513a-5p hsa-miR-335-5p hsa-miR-27a-3p hsa-miR-4325 hsa-miR-4787-5p hsa-miR-660-3p hsa-miR-4483 hsa-miR-4484 hsa-miR-4707-5p hsa-miR-1178-3p hsa-miR-128-3p hsa-miR-938 hsa-miR-4646-5p
